Rad21 (RAD21 cohesin complex component)
Mus musculus, ChIP-Atlas target genes

Method: ChIP-seq peaks within 1 kb of the transcription start site, averaged over public experiments; at most 1,000 genes are listed

Genes ranked by mean peak score (1000):
Ccdc110 Spata20 Faap20 Snx18 Dusp13 Chd9 Tmem270 Dhx8 Mterf1a Ankrd39 Cirbp Mterf1b Irak2 Ccin Ptpru Wdr38 Tafa2 Tsen54 Caskin2 Scgb1c1 Scnn1g Trappc3 Ccdc83 Sp2 Mro
Cilk1 Dip2b Ppdpf Slc36a1 Timm22 Tgfb3 Iscu B9d1 Pou2f2 Islr2 Snai1 Trpm3 Pxn Bcl2l1 Acbd4 Rbm4b Stat6 Parp11 Ahcyl1 Sik2 Rac3 Pde2a Slc39a13 Gse1 Tmcc2
Cnnm2 Grik4 Vav2 Top1mt Nfkbil1 Atp6v1g2 Rad51d Rbm17 Katnbl1 Cd276 Flnb Gdf5 Ago2 Denr Rwdd3 Bcl6b 2010003K11Rik Vps18 Ube2q1 Ankrd6 Piezo1 Gm11100 Mical2 Mapk14 Cdc20b
Megf10 Mcm5 Col1a1 Snrpe Zfp638 Rab37 Lsm11 Rrp9 Parp3 Hoxc10 Lactbl1 Afmid Ddx20 Traf5 Tlcd1 Dusp23 Tedc1 Rhof Slc25a45 Npff Upk2 Pdzd9 Tpm1 Ninj2 Ddx24
Dpep2 Atad2b Nyx Sh3glb1 Fmnl3 Clu Tmem242 Selenom Ppm1j Vegfa Vta1 A630001G21Rik Csrp1 Als2 Gprc5b Gins4 Tmem191 Erlin2 Plcd3 Bdh2 Alkbh7 Pds5b Map4k5 Atl1 Cstdc2
Nob1 Mlf2 Coq2 Ovca2 Nog Becn1 Kifc2 Cyp11a1 Lsr Fam187b Epc1 Pop5 Cdc42ep2 Amz2 Pex10 Cfap299 Zcwpw2 Azi2 Trappc5 Cdk5rap3 Syn3 Mgat5b Limk2 Ramp1 Lyzl6
Rai1 Kmt2b Rnf43 Pdgfra Pafah2 Tshr Cdh23 Idnk Slc2a4 Ttll1 Basp1 Chct1 Psg16 Klhdc9 Nedd4l Aipl1 Ntn5 Dtx4 Tesk1 Lif Fcor AI413582 Ccdc124 Aadat Apmap
Rcc1 Ints14 Mrpl39 Ephb3 Adprhl1 Bambi Nceh1 Gbp3 Lhfpl7 Rapgef1 Nme1 Slc6a4 Slc35b1 Trpm5 Tinf2 Rnf150 Gm5544 Cd164 Gm10634 Mettl21a Parm1 Catip Ndufaf6 Hook2 Best1
Ppfia4 Myo7a Mertk Stag1 Tmem14a Tcf7l1 Cdk9 Comtd1 Hjurp A730008H23Rik Ap1m2 Pold1 Abca14 Med23 Col23a1 Pepf Cnmd Tmem95 Apob Ntrk1 Rab27a Rprm Mrpl17 Tns1 Rufy4
Senp3 Cyhr1 Astl Dhcr7 Tbc1d9b Rpl18a Ephb1 Gadd45b Mical3 Stk11 Dnajc12 Tonsl Pink1 Rab3il1 Tmem220 Gcc1 Mtnr1a Ccdc88c Hsd17b6 Timcc Tmem158 Adra2b Plekho2 Parl Sorcs2
M6pr Tnfaip3 Prcp Ddias Vcf2 Npr1 Epb41l4b Lgi4 Kcnh1 Slc43a2 Taf1c Xtbd1 Cfap97d1 Poc1a Grk5 Reps1 Zbtb45 Dctpp1 Efnb1 Atp6v0d1 Nat8f4 Zfp54 Nectin1 Cep164 Oma1
Gnpda1 Vps36 Nsg2 Dact3 Zpbp Ppard Uqcc2 Ap4e1 Suds3 Ciao3 Plec Mrps14 Spag1 Msantd1 Kcnk13 Slc26a8 Wnt9a Fntb Nudt15 Rae1 Zfp345 Ush1g Otop2 Ap5s1 Rab32
Dtwd2 Adam19 Gnptab Asf1b Haspin Spns1 Fimp1 Polr3e Mycl Gng8 Kif26a Rpp30 Pdrg1 Ptpre Ndufa6 Psmc4 Gm38396 Tctn3 Entpd1 Plekhb1 Zfp97 Pkn3 Sufu Cr1l L3mbtl3
Tnfrsf21 Actr1a Rerg Itga9 Phax Aldh7a1 Pfkfb3 Prickle4 Frs3 Ankle1 Sh3bp5 Smc3 Ngdn Ehd2 Suox Megf8 Nsfl1c Rtn4rl1 Meak7 Hic1 Gata3 Fam220a Carmil2 Ube2ql1 Cdk17
Calb2 Lig4 Zfp868 Diaph1 Tnni2 Alpl Erap1 Amigo3 Cemip Glipr1l3 Ddah2 Trex1 Esr2 Cep135 Galt T2 Dock5 Samd9l Crybg1 Inhba Gucy2g Pfn4 N4bp2l2 Nr1h3 Scara5
Tesmin Tk1 Gatad1 Olfml3 Lrig2 Pgcka1 Sirt7 Wbp2 Plcb1 Radil Mycn Wnt7a Synm Hsd17b14 Alcam Pim1 Abt1 Necab2 Asb4 Mafb Cep85 Flt3l Edrf1 Lgr6 Tagln
Zfta Dmtn Htr1a Casp2 Eid2b Nrxn2 Pcp4 Med13 Hoxb5 Bmp1 Dynlt5 Nudt17 Dop1a Foxs1 Gh Ltb4r2 Bdnf Tomm5 Abr Tph2 Uqcrc1 Atp5mc2 Faf2 Slc12a9 Arl4a
Gypa Lingo1 Zfp746 Lrrc24 Saa3 Eif3f Mc5r Trib3 Med11 Scai Scn3a Hoxc5 Kctd16 Pcdhgb8 Plekhg2 Gm8439 Inka1 Ccny Setd2 Ift38 1700037C18Rik Fam178b Gm6569 Tsc22d1 Lpin3
C030006K11Rik Rsad1 Ptpn2 Mpv17l Pdxdc1 Rxfp3 Fam161a Ndufaf4 Trim69 Hoxa5 Drd1 Hspb9 Tent5b Bms1 Wnt11 Decr2 Atg16l1 Mnd1 Jagn1 Nit2 Thbs1 Glt6d2 Gtf2h2 Hapln2 Ccdc71l
Atg101 Gstm6 Lrrc71 Nme8 Trim65 Atp5f1d Tnfaip8l2 Abca1 Cbfa2t3 Atxn3 Adprs Socs3 Pts C1rb Thbs3 Ahcyl2 Cds2 Sh3rf3 Tsfm Pax2 Crbn Slc35e4 Egr2 Elf3 Fem1a
Zfp319 Usb1 Ankrd44 Gstm1 Synj2 Gbp2 Cyren Cntfr Zfp786 Slc7a7 Ankrd2 Carmil1 Ddx47 Rasl2-9 Vezt Fgd6 Tfap2c Kcnip2 Flvcr2 Garem1 Mettl2 Spock1 Ltbp1 Nbn Slc12a5
Tex48 Ndufv1 Chrm5 Ppp2cb Pmm1 Tlr2 Nme6 Tmtc2 Cep70 Nemp1 Nectin2 Tmem106c Dagla H4c11 Crem Gm3667 Cutc Cox15 Lrrk1 Col6a2 Rhou Insrr Setbp1 Socs1 Farp1
Miso1 Rnd3 Endov Gm3336 Haus4 Ryr2 Rrs1 Grm8 Drc12 Rtca Adamts17 Hsd3b7 Tcp11 Adra1b Gfi1b Arrb2 Ephb6 Cdk14 Stag2 Slc6a19 Mob3b Fh1 Psmd11 Itga4 Pex7
Fermt3 Pcdhga12 Zfp251 Trpv2 Mroh3 Dand5 Tmed4 Pex5 Grcc10 Myof Ark2n C1rl Setd5 Rgs9 Rbis Fbxo7 Otos Cdk6 Deptor Dcdc5 Fbxo43 Csf3 Itih1 Col27a1 Sema6b
Pou2f1 Snx33 Stra8 Mc3r Zfp52 Ccdc85a Zswim7 Ttc19 Eml1 Thumpd2 Tsc22d3 Npc1 Ctdsp1 Tgfb1i1 Kctd15 Fam149b Ecd Nifk Cenpx Asmt Cenpc1 Mei1 1600014C10Rik Stum Azin1
Tafa5 Tpgs1 Elof1 Slc33a2 Acaa1b Zfp696 Rev1 Nr6a1 Adora2a Spata33 Chmp1a Usp44 Epb41l4a Rpl7l1 Plekhg5 C1s1 Lrrc45 Armc5 Rusc1 Prss57 Inpp4b Dop1b Cdh24 Def6 Tex22
3110040N11Rik Vwa8 Asb16 Lacc1 Ccdc122 Lsm4 Lrrn3 Ap5b1 Camk1d Nuf2 Man2c1 Cemip2 Pcbd2 Dync1li2 Fam171a1 Ddx41 Pafah1b2 Dlk2 C2cd4b Dapk2 Mtcl2 Idh1 Slfn3 Gpx8 Sack1d
Tmprss9 Cimip5 Sdk1 Catsperz S100a3 Ccdc126 Steap1 Sik3 Atp2c1 Atxn7l1 Trappc3l Zzz3 Fgf15 Wrap53 Trp53 Cep120 Mafa Man2b2 Ccdc38 Amdhd1 Pcdhgb7 Lyrm7 Csmd3 Vgll4 Coxfa4l3
Upf3a Edn1 Adra2a Lrrc3c Tpd52l2 Fam151b Secisbp2 Stmp1 Ror1 Srcin1 Hlcs Nxn Serpinb9 Setmar Slc48a1 Hcn1 Nrtn Bub1 Taf15 Sgk1 6820408C15Rik Fgf18 Rtl9 Camk2d Ocel1
Ror2 Samd4b Gmfg Pcdhac1 Rasd1 Psmc3ip Trip10 C1qtnf1 Apbb2 Ing5 Ect2l Olfm1 Icosl Sys1 Cblc Gpr108 Lsm2 Mllt1 Coa7 Cbln2 Ccr1l1 Plk2 Adrm1 Gad1 Lrrc8c
Alyref2 Hcrtr1 Ess2 Syt17 Sh3pxd2a Or2c1 Zfp882 Map3k5 4921528I07Rik Gm7932 Pdlim7 Gorasp2 Apba1 Copg1 Usp2 Golgb1 Kdelr1 Cryzl2 Entpd6 Smim44 Chrdl2 Meltf Slc16a11 Nipsnap2 Tyw3
Cryz Zfp341 Ttll6 Pigyl Alkbh4 Tent5d Chmp1b2 Cntrl Dynlt2a2 Dynlt2a3 Pigc 4930558K02Rik Kifc5b Mlst8 Zfp637 Ntrk2 Oxct1 Trim34a F3 Aip Fbxo47 Pear1 Irak1 Nrg1 Mxi1
Kifc3 Glod5 Slc2a1 H6pd Hs1bp3 Fbl Rgs20 Col14a1 Ube2l6 Nphp3 Dusp1 Nes Borcs5 Timeless Tmpo Zfp398 Usf2 Apoa2 Scpep1 Bhlhe40 Rbm15b Csk Klhdc8b Ccdc71 Chd1l
Tmem134 Trmu Asnsd1 Asdurf Igfbp7 Rtn4 Znrf1 Rhoc Pip5k1c B4galnt1 Serpinb1a Tcte3 D930020B18Rik Lrfn2 Atp8b5 Icam4 Nat8 Uba1 Kctd18 Sik1 Rrp1 Tcf7l2 Cxcr4 Cyp21a1 Wdr41
Fbxo33 Rgcc Zfp51 Pik3r5 Cdc14b Irf9 Irag1 Efnb2 Fuca1 Bbs10 Cfap77 Mogs Glipr2 Hs3st1 Usp42 Smco4 Rab13 Enc1 Dnmbp Syt8 Plp1 Gabpb2 Sfi1 Myo1d Lix1
Gimap8 Zfp788 Sec31b Gli1 Unc45a Zfp954 Jun Ago1 Fitm2 Slc9a4 Tgm2 Get1 Vsir Dhx57 2610524H06Rik Ndufc1 Fut7 Rpl11 Bcl2l11 Mcidas Wnk1 Ammecr1l Ltbp2 Gdnf Rubcnl
Dkk4 Peak1 Hmg20a Dhx16 Glipr1l1 Bcl11a Coil Adra1d Psip1 Vps35l Asl Nat8f3 Slc25a1 Abcc5 Nckipsd Btbd16 Mmaa Ermardl2 Snapin Zfp729a Zc3h14 B3gnt9 C1ra Elf4 Trim30a
B3gat2 Srgap1 Morn3 Wdr18 Tmem170 Cyp46a1 Tmem201 Rnf139 Smim14 Elmo1 Dtx3l Rasgrp2 Rrbp1 Pth2r Tspan18 Pcdhgb6 Mgst3 Prodh2 Abhd13 Slc30a5 Ermardl1 Csgalnact1 Cebpd Ptges2 Cabyr
Ermard Gcnt1 Nfkb2 Tyro3 Mgat5 Trib2 Fam227a Mrpl38 Stim1 Npdc1 Myo1h Spart Efna1 Aanat Ypel5 Kptn Kazald1 Bola3 Ccdc42 Pgam5 Nxnl2 Ca2 Lrp10 Rfc2 Afap1l2
Tdrd7 Slc1a4 Itpa Ttc21b Arhgef17 Cfap100 Cst6 Gas2l1 Dgcr6 Mtdh St6gal1 Snapc5 Slc30a1 Ccdc142 St8sia1 Sulf2 Fbxo32 Dipk1a Sell Prep Rwdd2a Hbq1b Cgnl1 Dsel Tigd2
